Organism: Homo sapiens
Source: Enrichr library ClinVar 2025
Set type: genes associated with a disease
Resource: https://www.ncbi.nlm.nih.gov/clinvar/

Genes (15):
PEX2 PEX7 PEX19 PEX26 PEX12 PEX16 PEX13 PEX10 ZNF260 PEX5 ABCD1 PEX3 PEX6 PEX14 PEX11B

Gene list: PEROXISOME BIOGENESIS DISORDER
